PBX4 (PBX homeobox 4)
Homo sapiens, ChEA3 tissue library, muscle

Content: genes co-expressed with the factor in samples of this tissue

Co-expressed genes (300):
SMARCB1, SMARCD1, TRAF4, NSMF, DYNC2I2, NUP93, SAE1, SRSF6, DNMT1, TCF3, WDR5, ARHGAP39, ATAT1, HCN3, ILF3, PTBP1, CNIH2, PRR5, TYMS, KHSRP, CPNE1, KHDRBS1, SEPTIN9, VAV2, PSRC1,
SEMA4C, CAD, HNRNPUL1, EZH2, YWHAQ, HDAC2, HNRNPL, TEDC2, NONO, PPIA, HNRNPK, PRR22, SMARCE1, ASIC1, GNB1, RPL7A, HDAC1, ELAVL1, DVL2, POLD1, FOXM1, SH3GL1, KAZN, TEAD2, MAPK15,
ANP32B, HMG20B, CENPO, STMN1, CDCA8, SF3B2, U2AF2, AKT1, MCM7, TMEM198, SV2A, RCC2, EWSR1, MARCKSL1, RPL18, POLDIP3, AGBL5, TNPO2, MCM6, HMGN1, RBBP4, CDK20, MYBL2, SEPTIN2, TUBB,
TIMELESS, VPS37B, PAICS, CNTROB, HNRNPD, CDCA4, POLR2A, NUP188, E2F1, XRCC5, GPRIN1, NHSL3, TROAP, MED22, STK36, RBM15B, ILF2, MTA1, NAT14, CDCA7, FN3KRP, XPO5, ISL2, CYTH2, CHD3,
PNMA6A, ENTR1, SRSF2, BUB3, SPAG5, UBE2I, TRAF7, SAPCD2, TRIM28, PRELID1, UNC119, DHX9, FUBP3, SCRN1, RECQL4, SMPD4, LRRC42, EIF4G2, NT5C3B, KIF2C, ACAT2, NCAPH, RIC8A, KIAA1549, CBX3,
NDOR1, PLK1, HJURP, STK11IP, GPR153, TUBA1B, RAC3, TTLL4, NCAPD2, AADAT, MIS18A, NUCLEOLIN, FSD1, CEP72, PRMT6, WASF1, PITPNA, SRSF3, PGRMC1, PIMREG, TICRR, EEF2, ORC1, DDX27, TPX2,
MOV10, MEN1, RAD54L, LIG1, CDCA5, ESPL1, NRSN2, ATG4B, PRMT2, CKAP2, CCDC74B, RPL5, TP53, TOP1MT, DCLRE1B, FANCG, RAD21, NLE1, GATAD2A, ADAMTS7P3, LDLRAD3, PABPC1L, DEPDC1B, IPO9, TRIP13,
KLHL17, CENPA, FANCA, STX1B, LMNB1, NLGN2, ZDHHC18, DXO, DDX12P, WASF2, PGD, RUMY1, PHGDH, TEX14BP, C20orf96, WNT10B, CHTF18, PRXL2B, FGD1, SUPT16H, CSDC2, ZWINT, REEP4, FDPS, DDX56,
PTMS, MAGED1, FBXW9, KIFC1, ARF1, SRSF9, SHKBP1, CCT8, CCNL2, SULT4A1, TMEM183A, PLK4, GPSM1, FAM168B, CENPT, HNRNPA3, TACC3, LMNB2, MRGBP, C4orf46, CDC42EP1, RAVER1, KIF23, RRM2, CDC25B,
SF3A2, NUDT11, RMI2, PITPNB, AMPD2, SREBF2, L1CAM, DDX5, GTSE1, PKMYT1, CCAR2, NT5DC2, PFN1, MSTO1, CSK, YTHDF2, TTLL12, ATXN2L, SNRPB, NASP, SPIN1, BIRC5, CDK5RAP3, CSNK1E, ACTB,
CTBP2, PNN, SMARCA4, CENPU, RUMY2, ODF2, RPSA, RAD51, C1orf159, EME1, SIGMAR1, E2F3, AAMP, CD276, PAXX, CFL1, KIF4A, CCT4, CDH24, FBL, GINS2, BUB1B, NELFE, RPLP0, GPC2,
ANKS6, RUMY4, QSOX2, TPGS2, AGAP3, JAM3, PLCG1, XRCC6, SLBP, PNMA1, SLC4A2, PFKL, EIF3D, ASAP1, CDC25C, SPATS2L, MTA2, CDC6, CBX8, KDM1A, WDR45B, SLC44A3, STMN3, BOK, CORO7
